# toxin catabolic process

Organism: Escherichia coli K-12
Source: Gene Ontology annotations
Aspect: biological process
Evidence codes: IBA biological aspect of ancestor; IMP mutant phenotype

The chemical reactions and pathways resulting in the breakdown of toxin, a poisonous compound (typically a protein) that is produced by cells or organisms and that can cause disease when introduced into the body or tissues of an organism.

Genes annotated directly (3):
- ycbX (6-N-hydroxylaminopurine resistance protein): acts upstream of or within, IMP PMID:18312271
- yihU (3-sulfolactaldehyde reductase): acts upstream of or within, IMP PMID:19372223
- yiiM (6-hydroxyaminopurine reductase): involved in, IMP PMID:18312271; IBA

Identifier: GO:0009407
Synonyms: toxin breakdown; toxin catabolism; toxin degradation
Parent terms: is a catabolic process; is a toxin metabolic process; is a detoxification
